Organism: Gallus gallus
Source: Gene Ontology annotations
Aspect: biological process
Evidence codes: IEA electronic annotation

Genes annotated directly (3):
- VAMP4 (vesicle associated membrane protein 4): involved in, IEA
- VTI1B (vesicle transport through interaction with t-SNAREs 1B): involved in, IEA
- STX8 (syntaxin 8): involved in, IEA

Further genes annotated to more specific terms (95):
- BLZF1 (basic leucine zipper nuclear factor 1)
- SCRIB (scribble planar cell polarity protein)
- GOLGA4 (golgin A4)
- ARFGEF2 (ADP ribosylation factor guanine nucleotide exchange factor 2)
- GGA2 (golgi associated, gamma adaptin ear containing, ARF binding protein 2)
- PTPN23 (protein tyrosine phosphatase, non-receptor type 23)
- RAB34 (RAB34, member RAS oncogene family)
- ARF6 (ADP ribosylation factor 6)
- WASHC1 (WASH complex subunit 1)
- STXBP5L (syntaxin binding protein 5 like)
- NSG1 (neuronal vesicle trafficking associated 1)
- GOLGA7 (golgin A7)
- CMTM6 (CKLF like MARVEL transmembrane domain containing 6)
- EHD3 (EH domain containing 3)
- RAB35 (RAB35, member RAS oncogene family)
- EHD4 (EH domain containing 4)
- PREPL (prolyl endopeptidase-like)
- VPS53 (VPS53 subunit of GARP complex)
- KRT18 (keratin 18)
- ACAP2 (ArfGAP with coiled-coil, ankyrin repeat and PH domains 2)
- MICALL1 (MICAL like 1)
- RAB8A (RAB8A, member RAS oncogene family)
- STX3 (syntaxin 3)
- STEAP2 (STEAP2 metalloreductase)
- SNF8 (SNF8, ESCRT-II complex subunit)
- RAB7A (RAB7A, member RAS oncogene family)
- SEC16A (SEC16 homolog A, endoplasmic reticulum export factor)
- SNX17 (sorting nexin 17)
- VPS51 (VPS51 subunit of GARP complex)
- EXOC4 (exocyst complex component 4)
- SPTBN1 (spectrin beta, non-erythrocytic 1)
- COMMD1 (copper metabolism domain containing 1)
- AMN (amnion associated transmembrane protein)
- EXOC6 (exocyst complex component 6)
- A0A8V1ABB1
- HGS (hepatocyte growth factor-regulated tyrosine kinase substrate)
- VPS54 (VPS54 subunit of GARP complex)
- VPS29 (VPS29 retromer complex component)
- LRRC7 (leucine rich repeat containing 7)
- DENND1B (DENN domain containing 1B)
- SORT1 (sortilin 1)
- SORL1 (sortilin related receptor 1)
- EXOC2 (exocyst complex component 2)
- LOC107049991 (EH domain-containing protein 2-like)
- RAB17 (RAB17, member RAS oncogene family)
- SNX4 (sorting nexin 4)
- MICALL2 (MICAL like 2)
- EHBP1 (EH domain binding protein 1)
- ANKRD27 (ankyrin repeat domain 27)
- VPS35 (VPS35 retromer complex component)
- STX16 (syntaxin 16)
- SYS1 (SYS1, golgi trafficking protein)
- LLGL1 (LLGL1, scribble cell polarity complex component)
- C16orf62 (C16orf62 homolog)
- VPS26A (VPS26, retromer complex component A)
- ANKRD50 (ankyrin repeat domain 50)
- RAB31 (RAB31, member RAS oncogene family)
- RAB26 (RAB26, member RAS oncogene family)
- EXOC6B (exocyst complex component 6B)
- VAMP7 (vesicle associated membrane protein 7)
- PHAF1 (phagosome assembly factor 1)
- TUSC5 (tumor suppressor candidate 5)
- GRIP2 (glutamate receptor interacting protein 2)
- OPTN (optineurin)
- RAB14 (RAB14, member RAS oncogene family)
- ANK3 (ankyrin 3)
- RAB8B (RAB8B, member RAS oncogene family)
- SNX7 (sorting nexin 7)
- LMTK2 (lemur tyrosine kinase 2)
- GGA1 (golgi associated, gamma adaptin ear containing, ARF binding protein 1)
- EXOC1 (exocyst complex component 1)
- RAB11A (RAB11A, member RAS oncogene family)
- DENND1A (DENN domain containing 1A)
- SNX27 (sorting nexin family member 27)
- RAB11FIP4 (RAB11 family interacting protein 4)
- GOLPH3 (golgi phosphoprotein 3)
- GRIP1 (glutamate receptor interacting protein 1)
- GGA3 (golgi associated, gamma adaptin ear containing, ARF binding protein 3)
- LLGL2 (LLGL2, scribble cell polarity complex component)
- EHBP1L1 (EH domain binding protein 1 like 1)
- CCDC93 (coiled-coil domain containing 93)
- VPS50 (VPS50 subunit of EARP/GARPII complex)
- EXOC8 (exocyst complex component 8)
- ARL4C (ADP ribosylation factor like GTPase 4C)
- RAB10 (RAB10, member RAS oncogene family)
- SEC23A (Sec23 homolog A, coat complex II component)
- GOLPH3L (golgi phosphoprotein 3 like)
- RAB11FIP3 (RAB11 family interacting protein 3)
- DYNC1LI1 (dynein cytoplasmic 1 light intermediate chain 1)
- VPS13B (vacuolar protein sorting 13 homolog B)
- VTI1A (vesicle transport through interaction with t-SNAREs 1A)
- RABEP1 (rabaptin, RAB GTPase binding effector protein 1)
- NSF (N-ethylmaleimide sensitive factor, vesicle fusing ATPase)
- DSCR3 (DSCR3 arrestin fold containing)
- LOC422308 (exocyst complex component 1-like)

GO term: vesicle-mediated transport to the plasma membrane
The directed movement of substances to the plasma membrane in transport vesicles that fuse with the plasma membrane by exocytosis.
Identifier: GO:0098876
Parent terms: is a vesicle-mediated transport; is a localization within membrane
Child terms with annotated genes: Golgi to plasma membrane transport (41); endocytic recycling (60); neurotransmitter receptor transport to plasma membrane (11)
